SCNM1 (Homo sapiens): relations recorded in curated interaction databases

SCNM1 interacts with ADAMTSL4 (IntAct/BioGRID) [PMID 32296183]; AKAP9 (IntAct/BioGRID) [PMID 32296183]; ARMC7 (IntAct) [PMID 33509932]; AVPI1 (IntAct/BioGRID) [PMID 32296183]; AXIN2 (IntAct/BioGRID) [PMID 32296183]; BACH2 (IntAct/BioGRID) [PMID 32296183]; BEND7 (IntAct/BioGRID) [PMID 32296183]; BLZF1 (IntAct/BioGRID) [PMID 25416956, 32296183]; BUD13 (IntAct) [PMID 33509932]; CALCOCO2 (IntAct/BioGRID) [PMID 30886144, 32296183]; CARD10 (IntAct/BioGRID) [PMID 32296183]; CARD9 (IntAct/BioGRID) [PMID 32296183]; CBY2 (IntAct/BioGRID) [PMID 25416956, 27107012, 32296183]; CCDC136 (BioGRID) [PMID 32296183]; CCDC28B (IntAct/BioGRID) [PMID 32296183]; CCDC33 (BioGRID) [PMID 25416956]; CCDC43 (BioGRID) [PMID 33961781]; CCDC74B (IntAct/BioGRID) [PMID 32296183]; CCDC85B (IntAct/BioGRID/HPRD) [PMID 16189514]; CDC5L (IntAct) [PMID 33509932]; CDR2 (IntAct/BioGRID) [PMID 25416956, 32296183]; CDR2L (IntAct/BioGRID) [PMID 32296183]; CEP44 (IntAct/BioGRID) [PMID 25416956]; CEP70 (IntAct/BioGRID) [PMID 30886144, 32296183]; CEP76 (IntAct/BioGRID) [PMID 32296183].
SCNM1 interacts with CHIC2 (IntAct/BioGRID) [PMID 32296183]; CIB3 (IntAct/BioGRID) [PMID 32296183]; COG6 (IntAct/BioGRID) [PMID 27107012, 32296183]; CRIPT (IntAct) [PMID 33509932]; CRNKL1 (IntAct) [PMID 33509932]; CTDSP1 (IntAct/BioGRID) [PMID 32296183]; CWC15 (IntAct) [PMID 33509932]; CWC22 (IntAct) [PMID 33509932]; CWC27 (IntAct) [PMID 33509932]; CYSRT1 (IntAct/BioGRID) [PMID 32296183]; CYTIP (IntAct/BioGRID) [PMID 32296183]; DHX16 (IntAct) [PMID 33509932]; DOHH (IntAct/BioGRID) [PMID 28514442]; DVL2 (IntAct/BioGRID) [PMID 27107012]; EFTUD2 (IntAct) [PMID 33509932]; EP300 (BioGRID) [PMID 33742100]; EZHIP (IntAct/BioGRID) [PMID 32296183]; FAM161A (IntAct/BioGRID) [PMID 32296183]; FAM228A (IntAct/BioGRID) [PMID 32296183]; FANCL (IntAct/BioGRID) [PMID 32296183]; FHL2 (IntAct/BioGRID) [PMID 32296183]; FHL5 (IntAct/BioGRID) [PMID 26186194, 28514442, 32296183, 33961781]; FNDC11 (IntAct/BioGRID) [PMID 32296183]; FRS3 (IntAct/BioGRID) [PMID 32296183]; FSD2 (IntAct/BioGRID) [PMID 32296183].
SCNM1 interacts with GAS8 (IntAct/BioGRID) [PMID 32296183]; GIGYF1 (IntAct/BioGRID) [PMID 32296183]; GOLGA2 (IntAct/BioGRID) [PMID 25416956, 27107012]; GOLGA6L9 (IntAct/BioGRID) [PMID 32296183]; GPKOW (IntAct) [PMID 33509932]; GPRASP3 (IntAct/BioGRID) [PMID 32296183]; HAP1 (IntAct/BioGRID) [PMID 32296183]; HMBOX1 (IntAct/BioGRID) [PMID 30886144, 32296183]; HMG20A (IntAct/BioGRID) [PMID 25416956, 31515488, 32296183]; HNF4A (BIND) [PMID 14988562]; HOMER3 (IntAct/BioGRID) [PMID 32296183]; HOMEZ (BioGRID) [PMID 32296183]; HOOK2 (IntAct/BioGRID) [PMID 32296183]; HSF2BP (IntAct/BioGRID) [PMID 32296183]; IKZF1 (IntAct/BioGRID) [PMID 25416956, 32296183]; IKZF3 (IntAct/BioGRID) [PMID 30886144, 32296183]; INCA1 (IntAct/BioGRID) [PMID 25416956, 31515488]; IRAK1BP1 (IntAct/BioGRID) [PMID 32296183]; JAKMIP1 (IntAct/BioGRID) [PMID 32296183]; KANK2 (IntAct/BioGRID) [PMID 32296183]; KATNBL1 (IntAct/BioGRID) [PMID 32296183]; KIFC3 (IntAct/BioGRID) [PMID 32296183]; KLF15 (IntAct/BioGRID) [PMID 32296183]; KRT27 (IntAct/BioGRID) [PMID 32296183]; KRT31 (IntAct/BioGRID) [PMID 25416956, 32296183].
SCNM1 interacts with KRT33B (IntAct/BioGRID) [PMID 32296183]; KRT34 (IntAct/BioGRID) [PMID 32296183]; KRT35 (IntAct/BioGRID) [PMID 32296183]; KRT38 (IntAct/BioGRID) [PMID 25416956, 29892012, 31515488, 32296183]; KRT39 (IntAct/BioGRID) [PMID 32296183]; KRT75 (IntAct/BioGRID) [PMID 32296183]; KRTAP1-1 (IntAct/BioGRID) [PMID 32296183]; KRTAP10-3 (BioGRID) [PMID 25416956]; KRTAP10-5 (IntAct/BioGRID) [PMID 25416956]; KRTAP10-7 (IntAct/BioGRID) [PMID 25416956]; KRTAP10-8 (IntAct/BioGRID) [PMID 25416956, 32296183]; KRTAP10-9 (IntAct/BioGRID) [PMID 25416956]; KRTAP5-9 (IntAct/BioGRID) [PMID 32296183]; LCN2 (IntAct/BioGRID) [PMID 32296183]; LDOC1 (IntAct/BioGRID) [PMID 32296183]; LHX1 (IntAct/BioGRID) [PMID 32296183]; LHX3 (IntAct/BioGRID) [PMID 32296183]; LIMS1 (IntAct/BioGRID) [PMID 32296183]; LNX1 (IntAct/BioGRID) [PMID 32296183]; LNX2 (IntAct/BioGRID) [PMID 27107012]; LRP2BP (IntAct/BioGRID) [PMID 32296183]; LZTS1 (IntAct/BioGRID) [PMID 32296183]; LZTS2 (IntAct/BioGRID) [PMID 25416956]; MCM6 (IntAct/BioGRID/HPRD) [PMID 16189514]; MDFI (IntAct/BioGRID) [PMID 32296183].
SCNM1 interacts with MEOX2 (IntAct/BioGRID) [PMID 25416956]; MID2 (IntAct/BioGRID) [PMID 25416956, 31515488]; MIPOL1 (IntAct/BioGRID) [PMID 25416956, 32296183]; MKRN3 (IntAct/BioGRID) [PMID 25416956, 32296183]; MORN3 (IntAct/BioGRID) [PMID 32296183]; MRPL28 (IntAct/BioGRID) [PMID 32296183]; MSS51 (IntAct/BioGRID) [PMID 32296183]; MTUS2 (IntAct/BioGRID) [PMID 27107012, 30886144, 32296183]; MYLIP (IntAct/BioGRID) [PMID 32296183]; MYO1F (IntAct/BioGRID) [PMID 32296183]; NAB2 (IntAct/BioGRID) [PMID 25416956]; NAP1L2 (IntAct/BioGRID) [PMID 32296183]; NBPF19 (BioGRID) [PMID 32296183]; NDUFB7 (IntAct/BioGRID) [PMID 32296183]; NFKBID (IntAct/BioGRID) [PMID 32296183]; NOTCH2NLA (IntAct/BioGRID) [PMID 25416956, 32296183]; NOTCH2NLC (IntAct) [PMID 32296183]; NUTM1 (BioGRID) [PMID 32296183]; PBX4 (IntAct/BioGRID) [PMID 32296183]; PDE4DIP (IntAct/BioGRID) [PMID 25416956, 32296183]; PDLIM7 (IntAct/BioGRID) [PMID 32296183]; PFDN5 (IntAct/BioGRID) [PMID 32296183]; PHF5A (IntAct) [PMID 33509932]; PIBF1 (BioGRID) [PMID 32296183]; PICK1 (IntAct/BioGRID) [PMID 32296183].
SCNM1 interacts with PIH1D1 (IntAct/BioGRID) [PMID 32296183]; PLRG1 (IntAct) [PMID 33509932]; PLSCR1 (IntAct/BioGRID) [PMID 25416956, 31515488]; PMVK (IntAct/BioGRID) [PMID 26186194, 28514442, 33961781]; PNMA1 (IntAct/BioGRID) [PMID 25416956, 27107012, 32296183]; PNMA2 (IntAct/BioGRID) [PMID 25416956]; PPIL2 (IntAct) [PMID 33509932]; PPP1R16A (IntAct/BioGRID) [PMID 32296183]; PPP1R16B (IntAct/BioGRID) [PMID 32296183]; PRDM14 (IntAct/BioGRID) [PMID 32296183]; PRNP (IntAct/BioGRID) [PMID 18482256]; PRPF8 (IntAct) [PMID 33509932]; PRR5L (IntAct/BioGRID) [PMID 32296183]; PSME3IP1 (BioGRID) [PMID 26186194, 33961781]; PSTPIP1 (IntAct/BioGRID) [PMID 32296183]; RBAK (IntAct/BioGRID) [PMID 32296183]; RBM11 (IntAct/BioGRID) [PMID 32296183]; RBM48 (IntAct/BioGRID) [PMID 32296183, 33509932]; RBMX2 (IntAct) [PMID 33509932]; RDM1 (IntAct/BioGRID) [PMID 32296183]; REL (IntAct/BioGRID) [PMID 30886144, 32296183]; RHOH (IntAct/BioGRID) [PMID 32296183]; RINT1 (IntAct/BioGRID) [PMID 25416956, 27107012]; RNF113A (IntAct) [PMID 33509932]; RORB (IntAct/BioGRID) [PMID 32296183].
SCNM1 interacts with RPGRIP1 (IntAct/BioGRID) [PMID 25416956]; RPH3AL (IntAct/BioGRID) [PMID 32296183]; RSAD2 (IntAct/BioGRID) [PMID 26186194, 28514442, 33961781]; SF3B1 (IntAct/BioGRID) [PMID 33509932, 35271311]; SF3B2 (IntAct) [PMID 33509932]; SF3B3 (IntAct/BioGRID) [PMID 33509932, 35271311]; SF3B4 (IntAct) [PMID 33509932]; SF3B5 (IntAct) [PMID 33509932]; SF3B6 (IntAct/BioGRID) [PMID 33509932, 35271311]; SIRT1 (BioGRID) [PMID 23382074]; SMARCD1 (IntAct/BioGRID) [PMID 32296183]; SNIP1 (IntAct) [PMID 33509932]; SNRNP200 (IntAct) [PMID 33509932]; SNRNP40 (IntAct) [PMID 33509932]; SNRPB (IntAct) [PMID 33509932]; SNRPD1 (IntAct) [PMID 33509932]; SNRPD2 (IntAct) [PMID 33509932]; SNRPD3 (IntAct) [PMID 33509932]; SNRPE (IntAct) [PMID 33509932]; SNRPF (IntAct) [PMID 33509932]; SNRPG (IntAct) [PMID 33509932]; SNW1 (IntAct) [PMID 33509932]; SNX3 (IntAct/BioGRID) [PMID 26186194, 28514442, 33961781]; SORBS3 (IntAct/BioGRID) [PMID 32296183]; SPIN1 (IntAct/BioGRID) [PMID 26186194, 28514442, 33961781].
SCNM1 interacts with SPRED1 (IntAct) [PMID 32814053]; SRRM1 (IntAct) [PMID 33509932]; SRRM2 (IntAct) [PMID 33509932]; SSX2IP (IntAct/BioGRID) [PMID 25416956, 27107012]; STX11 (IntAct/BioGRID) [PMID 32296183]; STX19 (IntAct/BioGRID) [PMID 32296183]; SYCE1 (IntAct/BioGRID) [PMID 25416956]; TAX1BP1 (IntAct/BioGRID) [PMID 32296183]; TCEAL1 (IntAct/BioGRID) [PMID 26186194, 28514442, 33961781]; TCF4 (IntAct) [PMID 30886144]; TEPSIN (IntAct) [PMID 32073997]; TFIP11 (IntAct/BioGRID) [PMID 27107012, 30886144, 32296183]; TLE5 (IntAct/BioGRID) [PMID 25416956, 27107012, 32296183]; TNNI1 (IntAct/BioGRID) [PMID 32296183]; TP53BP2 (BioGRID) [PMID 32296183]; TRAF1 (IntAct/BioGRID) [PMID 25416956, 27107012, 32296183]; TRAF2 (IntAct/BioGRID) [PMID 30886144, 32296183]; TRIB3 (IntAct/BioGRID) [PMID 32296183]; TRIM10 (IntAct/BioGRID) [PMID 32296183]; TRIM23 (IntAct/BioGRID) [PMID 30886144, 32296183]; TRIM27 (IntAct/BioGRID) [PMID 25416956, 32296183]; TRIM37 (IntAct/BioGRID) [PMID 25416956]; TRIM42 (IntAct/BioGRID) [PMID 25416956]; TRIM54 (IntAct/BioGRID) [PMID 25416956, 32296183]; TTC23L (IntAct/BioGRID) [PMID 32296183].
SCNM1 interacts with TXNDC9 (BioGRID) [PMID 33961781]; UBXN11 (IntAct/BioGRID) [PMID 25416956, 31515488]; USH1G (IntAct/BioGRID) [PMID 32296183]; USHBP1 (IntAct/BioGRID) [PMID 32296183]; VIM (IntAct/BioGRID) [PMID 32296183]; VMAC (IntAct/BioGRID) [PMID 32296183]; VPS52 (IntAct/BioGRID) [PMID 32296183]; VWC2 (IntAct/BioGRID) [PMID 32296183]; YBEY (BioGRID) [PMID 26186194]; ZBTB1 (IntAct/BioGRID) [PMID 32296183]; ZBTB14 (IntAct/BioGRID) [PMID 25416956]; ZDHHC17 (IntAct/BioGRID) [PMID 24705354]; ZGPAT (IntAct/BioGRID) [PMID 32296183]; ZIM2 (IntAct/BioGRID) [PMID 32296183]; ZMAT1 (BioGRID) [PMID 32296183]; ZMYND12 (IntAct/BioGRID) [PMID 32296183]; ZNF135 (IntAct/BioGRID) [PMID 32296183]; ZNF19 (IntAct/BioGRID) [PMID 32296183]; ZNF20 (IntAct/BioGRID) [PMID 32296183]; ZNF202 (IntAct/BioGRID) [PMID 32296183]; ZNF438 (IntAct/BioGRID) [PMID 32296183]; ZNF511 (IntAct/BioGRID) [PMID 32296183]; ZNF526 (IntAct/BioGRID) [PMID 32296183]; ZNF547 (IntAct/BioGRID) [PMID 32296183]; ZNF552 (IntAct/BioGRID) [PMID 32296183].
SCNM1 interacts with ZNF641 (IntAct/BioGRID) [PMID 32296183]; ZNF688 (IntAct/BioGRID) [PMID 32296183]; ZNF76 (IntAct/BioGRID) [PMID 32296183]; ZNF774 (IntAct/BioGRID) [PMID 32296183]; ZNF785 (BioGRID) [PMID 32296183]; ZNF829 (IntAct/BioGRID) [PMID 32296183]; ZRANB1 (BioGRID) [PMID 35944360].